Relations of Homo sapiens WDR72 in MSigDB transcription factor motif sets, through Pathway Commons

WDR72 has its expression controlled by ESRRA; RORA; SF1.